# HOXD4 (homeobox D4)

Organism: Homo sapiens
Source: ChEA3 tissue library, muscle
Content: genes co-expressed with the factor in samples of this tissue

Co-expressed genes (300):
AC009336.19, HOXD8, RNF126P1, ABHD17AP4, HMGB3P2, SDR42E2, CHCHD3P3, HBZP1, RP11-382N13.3, YPEL5P3, GSTA7P, SETP7, ALDOB, SLC2A7, AC015922.5, UGT1A9, RP11-339F13.2, C20orf202, IFITM5, RP11-638L3.4, RP11-613M5.1, TRBV30, KRT28, CH17-39B16.2, CALR3,
MIA-RAB4B, XXBAC-B33L19.15, RP11-400G3.5, RP11-435I10.5, RP11-795H16.2, HNRNPCL4, RP11-644F5.15, AP001258.5, PKD2L1, CGA, MEP1B, RPS3AP33, RP11-434D2.9, AC092066.6, C7orf33, DDX11L16, ZGPAT, TM4SF4, RBM43P1, SUMO1P4, KRT17P1, EEF1E1-BLOC1S5, UGT1A10, HNRNPA1P12, SOX1,
RP11-446E24.4, RLN2, CXCL17, CREB3L3, CSH1, CTD-2006C1.10, U91328.2, RFPL4AP6, AC255093.1, RP11-727F15.14, SLFN14, LIN37, RP11-290H9.2, RP11-108O10.8, EMX2, FCGR2A, GRK1, PGC, FASLG, CH17-270A2.2, DGCR8, RP11-54F2.1, RAP2CP1, HAUS6P3, RP11-305B6.1,
CTD-2561J22.3, FKBP6, TRAT1, ANKRD66, HMGB3P22, WDR38, ZNF324B, SPAG6, PDE6G, ENPP7, RP11-167N4.4, ASPDH, HNRNPA3P11, TTC31, RP5-994D16.12, CT55, CFAP210, RP11-540D14.8, RP11-578F21.2, POU2F3, SETP5, RPL7P46, AC091492.2, DMRT2, AC004386.4,
RP11-453E17.4, ADAMTS7P1, CALML4, HOXC4, PRG2, HNRNPA1P15, FGF4, CPA5, DLX6, KCNMB2, SUCLG2P2, RP11-564P9.1, CTD-2207L17.1, CLDND2, RP11-54D18.2, ELL2P1, CIDEB, C10orf62, GNG3, CTD-2158P22.1, PHOSPHO1, TULP1, HES1, SP5, TRIM45,
GBA3, URAHP, HOXC6, RP11-468E2.6, REM1, ANGPTL8, CRH, BTNL3, DMP1, MS4A5, HOXD9, NAPSA, PRR29, SLC6A19, FSCN1P1, CTD-2006C1.13, KCNA6, GPR21, TOP3BP1, ACSL5, GSC, IGFBP1, ZBED8, ZNF575, MMP13,
RIPK3, WNT7A, SCUBE2, ATXN7L2, CTD-2647E9.1, SULT1C4, UBAP2, CROCC2, AC112497.1, CTD-3105H18.16, HPGDS, NF1P10, GRAP, APOF, AC104389.1, P2RX3, RPL37AP1, KISS1, DKC1, NOTCH4, SH2D3C, RASIP1, RTL1, TNFSF9, MEOX2,
NDUFS7, HSPA12B, TRIM50, VSIG8, WRAP53, DPEP1, AC255361.1, LRP2BP, RP11-628J14.1, CDHR2, ING1, AC004980.7, PSG3, AHSP, KAT2A, ESAM, FLT4, SEPTIN7P9, ZNF628, FAM221B, DDX39B, HOXD1, CCDC28A-AS1, SPATA31F1, TRO,
TMUB2, PRPF3, AGTR1, CCER2, HES7, HOXA4, DPP9, RP11-864I4.1, H2BC7, HSF4, DBP, PROCA1, HOXC8, MFSD8, LGALS17A, AGTR2, RP11-170M17.2, MICOS10-NBL1, RP11-96O20.4, RPS2P45, HEMGN, WBP1, FOXB1, ROBO4, SPMIP6,
RANBP1, CCAR1, SCARF1, CLEC1A, BPIFB9P, C1orf162, ABCB5, KCTD7, TAFAZZIN, HOXC5, CD70, FLT3, S100P, TFCP2, SUGP1, COX7C, MRPL37P1, RP11-231C14.4, LRRC37A6P, RP4-635E18.9, MRPS25, PILRB, NMRK1, SOWAHA, FAM131B,
FAM156A, AC003002.6, FHIP1B, NPIPB3, LRRC37A9P, MAB21L1, RP11-79P5.10, TMIE, RP11-949J7.8, SNHG33, RPL23AP37, GPIHBP1, ULK3, ABCG2, GABRA5, LNP1, RP4-800G7.2, INTS11, RP11-886H22.1, CTC1, RP11-666A20.3, CCNL1, GNL3, C12orf57, PUS1,
CTSE, TDRD10, HOXD3, FASTKD4, ADCY4, ZIC4, TMC5, TMEM107, HOXC9, VILL, MFNG, PAGE4, GPAT2, RP1-13D10.3, C19orf38, ANKRD65, AIM2, RIBC2, AC093838.4, LCN10, RPL21, PPP1R27, VWA2, ATRIP, LGI4
